# Bicoronal synostosis

Organism: Homo sapiens
Source: Human Phenotype Ontology gene annotations

Synostosis affecting the right and the left coronal suture.

Genes with this phenotype in their diseases (13):
- AHDC1 (AT-hook DNA binding motif containing 1): AHDC1-related intellectual disability - obstructive sleep apnea - mild dysmorphism syndrome (OMIM:615829, 1/1)
- AMOTL1 (angiomotin like 1): craniofaciocardiohepatic syndrome (OMIM:621192, 1/1)
- DHRS3 (dehydrogenase/reductase 3): craniosynostosis-scoliosis syndrome (OMIM:621499, 3/5)
- ERF (ETS2 repressor factor): craniosynostosis 4 (OMIM:600775, 1/2)
- FGFR1 (fibroblast growth factor receptor 1): Pfeiffer syndrome type 1 (ORPHA:93258, very frequent)
- FGFR2 (fibroblast growth factor receptor 2): Pfeiffer syndrome type 1 (ORPHA:93258, very frequent)
- H4C9 (H4 clustered histone 9): Tessadori-Van Haaften neurodevelopmental syndrome 4 (OMIM:619951, 1/3)
- MSX2 (msh homeobox 2): craniosynostosis 2 (OMIM:604757, 2/8)
- RECQL4 (RecQ like helicase 4): Baller-Gerold syndrome (OMIM:218600)
- SCUBE3 (signal peptide, CUB domain and EGF like domain containing 3): short stature, facial dysmorphism, and skeletal anomalies with or without cardiac anomalies 2 (OMIM:619184, 1/15)
- SMO (smoothened, frizzled class receptor): Curry-Jones syndrome (OMIM:601707, 1/10)
- TCF12 (transcription factor 12): TCF12-related craniosynostosis (OMIM:615314, 25/72); hypogonadotropic hypogonadism 26 with or without anosmia (OMIM:619718, 1/14)
- ZIC1 (Zic family zinc finger 1): structural brain anomalies with impaired intellectual development and craniosynostosis (OMIM:618736, 6/9); craniosynostosis 6 (OMIM:616602, 6/9)

Identifier: HP:0011318
Synonyms: Bilateral coronal craniosynostosis; Bilateral coronal suture craniosynostosis; Bilateral coronal suture synostosis
Parent terms: is a Coronal craniosynostosis
